Compound: BARIUM
Species: Homo sapiens
Database: DSigDB
Evidence: text mining of abstracts

Genes named with it (10):
- INS (insulin): PMID 21720673, 20655424, 22448298, 24385062, 21197711, 23938198
- RPN2 (ribophorin II): PMID 21829073, 24375387, 21772106, 20647727, 23158058
- GCG (glucagon): PMID 21836406, 21836406, 21681493, 22898142, 21197711, 23257734
- ALB (albumin): PMID 21365477, 23696406, 21160678, 22086322, 24430662, 24086546
- PLXNA3 (plexin A3): PMID 24535370, 21129553, 22562023, 21546722, 21435993, 24146440
- ATP4A (ATPase H+/K+ transporting subunit alpha): PMID 20623236, 19997935, 22052197, 22509089, 21033032, 25021919
- HBB (hemoglobin subunit beta): PMID 20458621, 21829396, 21365477, 20882433, 23696406, 23481459
- JUP (junction plakoglobin): PMID 21407996, 20361877, 20066589, 20981208, 25021823, 25021823
- CYREN (cell cycle regulator of NHEJ): PMID 21447222, 23374552, 24175770, 24419291, 21242573, 23011551
- DDR2 (discoidin domain receptor tyrosine kinase 2): PMID 21888081, 23958108, 20594955, 23390312, 22022425
